regulatory ncRNA-mediated post-transcriptional gene silencing
Bos taurus, Gene Ontology annotations

A posttranscriptional gene silencing pathway in which regulatory RNAs elicit silencing of specific target genes, either by mRNA destabilization or inhibition of translation.

Identifier: GO:0035194
Synonyms: ncRNA-mediated post-transcriptional gene silencing; posttranscriptional gene silencing by RNA; RNA-dependent post-transcriptional gene silencing; RNA-mediated post-transcriptional gene silencing; RNA-mediated posttranscriptional gene silencing
Parent terms: is a post-transcriptional gene silencing; is a regulatory ncRNA-mediated gene silencing
Child terms with annotated genes: lncRNA-mediated post-transcriptional gene silencing (1); miRNA-mediated post-transcriptional gene silencing (308); siRNA-mediated post-transcriptional gene silencing (1); piRNA-mediated gene silencing by mRNA destabilization (4)
Aspect: biological process
Further genes annotated only to more specific terms: 309
Evidence codes: IBA biological aspect of ancestor

Genes annotated directly: involved in, IBA (5):
- AGO1 (argonaute RISC component 1)
- AGO2 (argonaute RISC catalytic component 2)
- HELZ (helicase with zinc finger)
- AGO3 (argonaute RISC catalytic component 3)
- MOV10 (Mov10 RNA helicase)
